Organism: Escherichia coli K-12
Source: Gene Ontology annotations
Aspect: molecular function
Evidence codes: IBA biological aspect of ancestor; IDA direct assay; IEA electronic annotation

Genes annotated directly (1):
- dsdA: enables, IDA PMID:5327100; IDA PMID:5327101; IEA; IBA

GO term: D-serine ammonia-lyase activity
Catalysis of the reaction: D-serine = pyruvate + NH4+.
Identifier: GO:0008721
Parent terms: is a ammonia-lyase activity
